SCARB1 (Homo sapiens): relations recorded in curated interaction databases

SCARB1 interacts with ACE2 (BioGRID) [PMID 37499664]; APOA1 (IntAct/BioGRID/HPRD) [PMID 1076467, 10764676, 33845483]; APOA2 (BioGRID) [PMID 10764676]; APOE (IntAct/HPRD) [PMID 12138091, 32814053]; APP (IntAct) [PMID 32814053]; ARF6 (BioGRID) [PMID 34079125]; ASIC4 (BioGRID) [PMID 33961781]; ATP1B3 (BioGRID) [PMID 26186194]; ATP2A1 (BioGRID) [PMID 34079125]; BRICD5 (BioGRID) [PMID 33961781]; BTNL3 (IntAct/BioGRID) [PMID 28514442]; BTNL8 (IntAct/BioGRID) [PMID 26186194, 28514442, 33961781]; C11orf52 (BioGRID) [PMID 34079125]; C1orf54 (BioGRID) [PMID 33961781]; CAND1 (IntAct/BioGRID) [PMID 21145461]; CANX (IntAct/BioGRID) [PMID 29568061, 35271311]; CAV1 (IntAct/BioGRID) [PMID 14570588, 34079125]; CD1A (BioGRID) [PMID 33961781]; CD81 (IntAct/BioGRID) [PMID 30024968, 32900848]; CDC42 (BioGRID) [PMID 31871319]; CDH1 (BioGRID) [PMID 25468996]; CEACAM21 (BioGRID) [PMID 33961781]; CFTR (IntAct) [PMID 36012204]; CLDN7 (IntAct/BioGRID) [PMID 28514442]; CLEC2D (BioGRID) [PMID 33961781].
SCARB1 interacts with CLGN (BioGRID) [PMID 33961781]; CNGA4 (BioGRID) [PMID 33961781]; CSF3 (BioGRID) [PMID 33961781]; CSK (IntAct) [PMID 14570588]; CSNK1D (IntAct) [PMID 32814053]; CUL1 (IntAct/BioGRID) [PMID 21145461]; DEFA1 (IntAct/BioGRID) [PMID 28514442, 33961781]; DEFA1B (IntAct/BioGRID) [PMID 28514442, 33961781]; DHFR2 (BioGRID) [PMID 34079125]; DIRAS3 (BioGRID) [PMID 34079125]; EDDM3A (BioGRID) [PMID 33961781]; FBXO2 (BioGRID) [PMID 33961781]; FBXO6 (BioGRID) [PMID 22268729, 32409323]; FLT1 (IntAct) [PMID 23063127]; GJD3 (BioGRID) [PMID 34079125]; GPR35 (IntAct/BioGRID) [PMID 28298427]; HLA-C (IntAct/BioGRID) [PMID 26186194, 28514442, 33961781]; HLA-DPA1 (BioGRID) [PMID 26186194, 33961781]; HLA-DQA1 (BioGRID) [PMID 33961781]; HLA-DRA (IntAct/BioGRID) [PMID 26186194, 28514442, 33961781]; HLA-DRB1 (BioGRID) [PMID 33961781]; HNRNPL (BioGRID) [PMID 28611215]; HPN (BioGRID) [PMID 33961781]; HRAS (IntAct/BioGRID) [PMID 30194290, 30639242]; JUN (IntAct) [PMID 32814053].
SCARB1 interacts with KCNK3 (IntAct) [PMID 36012204]; KCTD10 (BioGRID) [PMID 31280863]; KRAS (IntAct/BioGRID) [PMID 30194290, 30639242, 34079125]; KRTAP10-9 (IntAct/BioGRID) [PMID 25416956]; KRTAP5-9 (IntAct/BioGRID) [PMID 25416956]; LAMP1 (BioGRID) [PMID 34079125]; LAMP3 (BioGRID) [PMID 34079125]; LAMTOR1 (BioGRID) [PMID 34079125]; LRRC59 (BioGRID) [PMID 32788342]; LTB4R2 (IntAct/BioGRID) [PMID 28298427]; LYN (BioGRID) [PMID 34079125]; MARCKS (BioGRID) [PMID 34079125]; NAAA (BioGRID) [PMID 26186194]; NBR1 (BioGRID) [PMID 33545068]; NCEH1 (IntAct/BioGRID) [PMID 28514442, 33961781]; NPC1 (BioGRID) [PMID 33144569]; NRAS (IntAct/BioGRID) [PMID 30194290, 30639242]; PATE1 (BioGRID) [PMID 33961781]; PDZK1 (BioGRID/HPRD) [PMID 10829064, 12119305, 28514442, 33961781]; PDZK1P1 (IntAct) [PMID 28514442]; PEX5 (HPRD) [PMID 14652019]; PLCG1 (IntAct) [PMID 14570588]; PON2 (IntAct/BioGRID) [PMID 26186194, 28514442]; PRMT2 (IntAct) [PMID 12039952]; PRNP (BioGRID) [PMID 36543142].
SCARB1 interacts with PTPRK (IntAct/BioGRID) [PMID 26186194, 28514442, 33961781]; RAB11A (BioGRID) [PMID 34079125]; RAB2A (BioGRID) [PMID 34079125]; RAB35 (BioGRID) [PMID 34079125]; RAB3B (BioGRID) [PMID 34079125]; RAB5C (BioGRID) [PMID 34079125]; RAB7A (BioGRID) [PMID 34432599]; RAB9A (BioGRID) [PMID 34079125]; RAC1 (BioGRID) [PMID 31871319]; RAC2 (BioGRID) [PMID 31871319]; RAC3 (BioGRID) [PMID 31871319]; RHOA (BioGRID) [PMID 31871319]; RHOB (BioGRID) [PMID 31871319, 34079125]; RHOC (BioGRID) [PMID 31871319]; RHOD (BioGRID) [PMID 31871319]; RHOF (BioGRID) [PMID 31871319]; RHOG (BioGRID) [PMID 31871319]; RHOJ (BioGRID) [PMID 31871319]; RHOQ (BioGRID) [PMID 31871319]; RNF4 (BioGRID) [PMID 29180619]; SCGB1D4 (IntAct/BioGRID) [PMID 28514442, 33961781]; SEC62 (BioGRID) [PMID 34079125]; SFTPC (IntAct/BioGRID) [PMID 28514442, 33961781]; SLURP1 (BioGRID) [PMID 33961781]; SPACA1 (BioGRID) [PMID 33961781].
SCARB1 interacts with STX7 (BioGRID) [PMID 34079125]; TGOLN2 (BioGRID) [PMID 35696571]; TMEM106B (BioGRID) [PMID 33545068]; TMEM17 (IntAct/BioGRID) [PMID 26638075]; TMEM216 (IntAct/BioGRID) [PMID 26638075]; TMEM30B (IntAct/BioGRID) [PMID 28514442, 33961781]; TMPRSS11B (IntAct/BioGRID) [PMID 28514442]; TMPRSS4 (BioGRID) [PMID 34709727]; TNFSF18 (BioGRID) [PMID 33961781]; TOMM5 (BioGRID) [PMID 31536960]; TOP3B (BioGRID) [PMID 35748872]; TRIM25 (BioGRID) [PMID 29117863]; TRIM67 (BioGRID) [PMID 36215168]; TSPAN18 (BioGRID) [PMID 33961781]; VAMP5 (BioGRID) [PMID 33961781]; VDAC1 (BioGRID) [PMID 31536960]; VIRMA (BioGRID) [PMID 29507755]; ZNF598 (BioGRID) [PMID 28685749].